Organism: Saccharomyces cerevisiae S288C
Source: Gene Ontology annotations
Aspect: biological process
Evidence codes: IBA biological aspect of ancestor; IC inferred by curator; IDA direct assay; IEA electronic annotation; IMP mutant phenotype; RCA reviewed computational analysis; TAS traceable author statement

Genes annotated directly (7):
- DAL7 (malate synthase DAL7): involved in, IDA PMID:8462696
- DAL82 (Dal82p): involved in, IMP PMID:1898922
- DAL4: involved in, IMP PMID:385448
- DAL1 (allantoinase): involved in, IMP PMID:1803816; IMP PMID:4604238; IEA; RCA
- DAL2 (allantoicase): involved in, IMP PMID:1916277; IEA; IBA; RCA
- DUR12 (bifunctional urea carboxylase/allophanate hydrolase): involved in, TAS PMID:1938916; RCA
- DAL3 (ureidoglycolate hydrolase): involved in, IC PMID:3915539; IEA; RCA

GO term: allantoin catabolic process
The chemical reactions and pathways resulting in the breakdown of allantoin, (2,5-dioxo-4-imidazolidinyl)urea.
Identifier: GO:0000256
Synonyms: allantoin assimilation; allantoin breakdown; allantoin catabolism; allantoin degradation
Parent terms: is a allantoin metabolic process; is a catabolic process
